MPT_INCREASED_FACIAL_TUMOR_INCIDENCE
Mus musculus, MSigDB 2026.2.Mm, tumour phenotype ontology

greater than the expected number of neoplasms on the face, usually in the form of a distinct mass, in a specific population in a given time period

Exact source: MP:0008018

Members (6):
Atp2a2 Gon4l Gpx7 Mdm2 Per2 Smarcb1
